Organism: Rattus norvegicus
Source: Rat Genome Database, Mammalian Phenotype annotations

Genes whose perturbation gives this phenotype (1):
- Cftr (CF transmembrane conductance regulator): PMID:24608905

Phenotype: abnormal tracheal cartilage morphology
any structural anomaly of the cartilaginous structures that support the trachea and prevent it from collapsing
Identifier: MP:0003120
Parent terms: is a abnormal cartilage morphology; is a abnormal trachea morphology
